SOX3 (SRY-box transcription factor 3)
Homo sapiens, ChIP-Atlas target genes

Method: ChIP-seq peaks within 5 kb of the transcription start site, averaged over public experiments; at most 1,000 genes are listed

Genes ranked by mean peak score (1000):
GH1, ARID1B, MTRNR2L8, MTRNR2L2, MSH3, DHFR, MTRNR2L1, RGPD2, RGPD1, DMWD, SLC25A11, RNF167, EEF1A1, FASTKD4, RPS11, FOXO6, DENR, OSBPL1A, SPATC1L, TMUB2, EMSY, RFX1, IREB2, HGS, GRK6,
ARL16, ASMTL, GET4, TMBIM6, RBBP6, SF1, HEXIM2, FBXL19, CDK12, PRCC, C19orf67, AURKAIP1, DICER1, ZBTB45, TRIM28, DACT3, SLC25A25, NAIF1, RTN4, SERPINB12, CNOT3, CEP41, SYNGR4, C1orf159, BTG1,
TP53INP1, LFNG, JOSD1, GTPBP1, RSPH14, RFX4, RAB36, TRMT2A, RANBP1, CYTH2, MUC1, HMGB1, G3BP1, ETV4, BBS12, NKX2-2, TMEM208, MEIOSIN, FBXL9P, GNA12, FBXO46, ETV1, RAB5B, VMP1, PTRH2,
ELL, CCN2, CIROZ, SLC26A8, MAPK14, CHN2, KNTC1, PWWP2A, HES6, KIFBP, CACNA1S, NFATC2IP, SELPLG, GRWD1, TPST2, SRSF7, SGCA, SENP8, SCOC, RAB30, MYO9A, CHMP7, PPP1R15A, PLEKHA4, HNRNPL,
IPO11, ZNF414, PELI1, ZSCAN18, TMPRSS9, PLEKHG1, PKNOX1, PDP1, HNRNPC, CHD2, C9orf85, ABHD17B, SHBG, FXR2, CIPC, C12orf71, SIX2, PRMT5, RAP1GAP, TRIM2, PFKM, NRCAM, KIF5A, DCTN2, CCDC146,
FAM185A, FAM120B, ARHGAP19, XAB2, STAG3, PCP2, OSBPL2, GPC2, SPHK2, RPL18, RNF5, CD300LD-AS1, AGPAT1, ITFG2, FZD9, TOMM40, NDUFA5, EPHB3, PLAGL1, USP44, RTF2, LRTM1, CLP1, OARD1, NFYA,
HDGFL2, HBP1, DAZAP1, LRRC45, CENPX, ZBTB48, RMDN3, GET3, FAM181A, AP3D1, SPAG9, MRPL34, HACL1, DDA1, BTD, IER5L, COX8A, AGO1, SHC3, PODNL1, DCAF15, BANP, ZNF576, PRND, IRGQ,
ILF3, PES1, NF2, FAM227A, ETFB, CBY1, FGD4, SUFU, STAP2, MPND, ACTR1A, NAA35, TAGLN3, CAMTA1, RNF31, PSME2, GXYLT2, EMC9, IFRD2, ZNF547, TRAPPC2B, TRAF7, SH3GL1, MICOS13, HSD11B1L,
GALM, CHAF1A, CFAP410, ABHD2, MAGT1, HSPA13, COX7B, SLX1B, SLX1A, BOLA2B, BOLA2, PTMA, CALR3, C8orf58, C19orf44, ZNF564, NDRG4, WDR77, POLR3E, NONO, MRPL24, COX6A1, ATP5PB, VPS4B, UBA52,
SOCS3, SINHCAF, RAB5C, G3BP2, CRB2, TIAL1, JUP, FRMPD2, DDR1, CRISPLD1, ZNF48, TADA2B, PGPEP1, MIGA2, CROCC, CFAP20, CFAP184, UQCC4, PHB2, BRCA1, ATF2, SPRY4, KHSRP, IP6K2, ESRRA,
CATSPERZ, RPL35A, DRC9, FEM1A, EHBP1, CDK16, ZCWPW1, TAF13, SCAF1, RRAS, MEPCE, ISOC2, TBC1D10B, SDCCAG8, RNF224, RNF208, MYL11, DBN1, CYSRT1, CEP170, TMEM256, ORAI3, NLGN2, ERGIC2, DNM2,
CP, UBFD1, TESK2, RIC8B, NUP214, EARS2, BSDC1, ZNF189, SELENOF, MRPL50, HS2ST1, GOLPH3L, EGR3, ZNF862, UBR2, TEPSIN, REEP6, PRKCSH, PCSK4, NDUFAF8, LRPAP1, KRI1, GFRA1, CDKN2D, ODAD3,
SFPQ, PPP2R1A, MTF2, ING4, AP2S1, ZNF548, WDFY2, PHF23, NDUFB4, GABARAP, DNAJC16, CD2BP2, CASP9, RAB3A, KHDRBS1, JOSD2, DLG4, CEP152, ASPDH, AFTPH, ACADVL, ABI2, VEZT, SPEM1, SPC24,
RNF26, PIK3R3, OS9, KLF1, GCDH, GBA1, FGD6, CCDC181, BFSP1, ANK3, MYCL, KMT5C, PPP1R12B, PGAP2, PCF11, NUBP1, AP1S1, ANKRD10, ALDH2, TRAPPC3, SRRM1, SIPA1L1, CACYBP, BRD3OS, BOLA2-SMG1P6,
ZNF775, MS4A4A, INTS9, HMBOX1, DNAJB5, ZNF8, WBP1L, UBE2Q1, RRBP1, GTPBP6, DYRK1A, CDK5RAP3, BAZ2A, ARIH1, ALDH3B1, SMUG1, SMLR1, PRPF19, PDE4B, MEA1, KLHDC3, HYOU1, CYC1, COPZ1, CLEC11A,
ARL2BP, VPS37B, STK32C, SSUH2, PRTG, LRRC27, ZBTB2, TMX2, PCNX3, MED19, MAP3K11, CTU1, ANKRD6, SNRPE, PI4K2A, NEK2, TREX1, RPL27, RC3H2, PIH1D1, HSPA1B, GPC4, EEF2KMT, CDC5L, ALDH16A1,
XPO1, VCP, SKI, RSF1, PABPN1, MRPS23, HNRNPD, EEF1G, BLOC1S4, AP2M1, AKT2, AAMDC, SPTBN4, SNX27, RPS8, PPME1, NES, MEI1, KBTBD6, H3-3A, DCAF1, C2CD3, BLVRB, ZNF195, SPATA24,
PKIG, PHF12, MAFF, IFT27, DTNA, DHX8, CSRNP2, ATP5MC1, PIK3C2A, MYO9B, IFRD1, HAUS8, CCDC116, ZNF3, ZDHHC5, ZCCHC14, UCKL1, TRMT44, SPDYE14, SPDYE10, PTH2R, MXD1, ACOX3, ZFC3H1, XRCC1,
TRAPPC6A, TMEM91, THAP2, PINLYP, PAK1IP1, EIF4B, C6orf52, BLOC1S3, B9D2, ANAPC15, YIPF3, TSPYL4, STAT3, POLR1C, PFKFB4, PCM1, LRRC23, KXD1, FRS2, CFAP144, DSE, ASNSD1, ASDURF, TRDMT1, SLC39A10,
PPP1R37, PMM1, NEK6, DNAH1, CHD6, CFAP141, UBE4B, SLC25A44, SACS, RAD23B, MZF1, MATCAP1, EIF3L, C14orf119, ANKRD54, ACIN1, ABCG1, TULP2, TIMM10B, TBC1D31, RPL13A, NUCB1, MYADM, ITPRIP, ARFIP2,
ADI1, ZNF367, SEL1L, RBM4, GSN, EXOSC5, EXOC4, BCKDHA, ZSCAN20, UBQLN4, TXLNG, SYBU, SAXO1, SARNP, RRAGA, PSMD2, PCIF1, ORMDL2, MYD88, LRRN1, LAP3, LAMTOR2, FAM220A, ACAA1, TNRC18,
STX12, PAIP2, NOLC1, NAA80, MUS81, LOC100129484, HYAL3, HYAL1, HNRNPH1, GID4, EEPD1, DIABLO, CFL1, ATPAF2, AP3M1, ADK, ZBBX, TUFM, TSNAXIP1, TENT5B, SWI5, SH2B1, SEPSECS, RRP9, RANBP10,
PIK3R2, PARP3, LOC389895, KLF10, GOLGA2, DOP1B, CCT2, ATG2A, ALG10, TECR, PTP4A1, PLEKHB1, EMILIN1, DNAJB1, DCLRE1B, AP4B1, AKTIP, ADAM22, TCTA, STMN1, SPEF1, RHOA, LTN1, H2AX, C1orf21,
ZNF749, WDR19, TOR2A, TMEM88, TMEM139, SPDL1, SND1, PTPN4, PRICKLE3, PHB1, NAA38, MPRIP, H4C15, H4C14, CYB5D1, CASP2, VPS35L, RSPRY1, PSME3IP1, NEURL4, LPIN2, ELP6, CHD8, BCL9, ACTR1B,
ZNF358, XPC, THRAP3, TCERG1, SSBP2, SLC33A1, RRM1, RPA2, PC, LSM3, EIF5A, DTD2, CTNND2, CPA4, COX14, ABI1, TMEM107, CRK, WBP2, TRIOBP, TRAPPC2L, TNFAIP1, TEN1, TBCB, SPTLC2,
SMARCD1, RGR, PYCR3, POLR2I, OVOL3, NUMA1, NDUFB5, MRPL47, LYSMD3, LRTOMT, LRIT1, IFT20, HSPH1, GALNS, EVI5L, DGLUCY, CTBP2, AJUBA, ACOX1, USHBP1, SRFBP1, RNF175, PARP2, LMAN2L, KMT5A,
ESCO2, DUSP1, DIAPH1, CELSR3, CDCA4, CCNT1, BABAM1, ASXL1, VASH2, SOX6, PSKH1, NTAQ1, NGDN, MOK, MAP4K1, INPP5K, EIF3K, CSNK1G1, CCDC61, C11orf58, YPEL5, WBP11, TENT5C, SPATA33, PCNX4,
PACRGL, MRPL45, ID3, FZD2, FDXR, FHIP1B, EIF4A3, DOT1L, CNGA4, C12orf60, ABCB4, UBALD1, TMEM198, H2BC12, H2AC12, ERICH6B, CRYBG2, CHPF, CARM1, TRIM24, TMEM52, TEDC1, POLR3H, PLEKHG2, PKD2L1,
HIBCH, DAD1, CRIP1, CDC6, CALML6, ARL17B, ARL17A, ARHGAP33, ZBTB37, SPATA7, SEC16A, QTRT2, MVB12A, KLHL26, FLAD1, ERCC1, ELAPOR1, COX7C, CCDC191, C9orf163, CFAP276, ZSCAN2, SDCBP2, SARAF, RELB,
MAGI3, INTS6, HNRNPUL1, DNAAF3, CWC25, CCDC174, CCAR1, ARHGAP4, ZNF823, ZFYVE21, XRCC3, SP1, SEMA3C, RPS13, PRKRIP1, MSRB1, IFT172, GADD45A, DPP9, CEP128, CAPN5, API5, ZNF140, ZFP36L1, UBE3C,
PPP1R15B, PHF1, IKZF5, GSK3B, ETFDH, CABIN1, C4orf46, ACADSB, TMEM47, SUPT5H, SNRPN, SMPD1, SCHIP1, SASS6, NUP62, NDUFA6, MTMR12, IL4I1, HNRNPA1, CBX5, ATP5F1B, ATF5, AMN1, RALY, POLDIP3,
PIM1, PCBP2, MTHFD1, LMNA, H3C15, H3C14, H2AC19, H2AC18, GSG1, GPR137, DDX41, CBX8, C6orf89, WDR49, RAB8B, PPP1R16B, PITX3, PDIA4, LOC100289561, GRB2, GBF1, DTHD1, DPYSL5, CXorf58, CNOT8,
TSKS, TSC2, TCF19, SH3GLB2, PANX1, NTHL1, NOL11, NNMT, MAGOH, GPBP1, FH, FDPS, FBXO9, CILK1, CCHCR1, AP2A1, ZSWIM4, ZNRF3, ZNF668, ZNF646, UTP3, RSU1, RPS24, POLR3A, CTTNBP2NL,
CCNG1, BAIAP2, ARMC1, ALKBH5, ALDH7A1, UNK, TMEM39B, TAOK2, RAB8A, PRMT1, HACL2, HUWE1, H3-3B, EPRS1, DDOST, BAX, B3GAT3, ZSWIM1, ZNF304, THOP1, SLC39A3, SLC35B4, SGTA, PHF5A, NOTCH1,
KDM2A, GPSM3, CACTIN, ACO2, UQCRQ, TMEM109, RPS6KA5, RLF, RAB11FIP3, PNKP, MOSPD3, LSM4, GDF9, TMX4, TMEM160, TESK1, RFC2, RBM6, PIN4, PGRMC2, KANSL1L, BCAS2, ZNF417, WASF1, TCAIM,
SSR4, RIC8A, MAMSTR, IDH3G, FGD3, CDC40, C18orf21, BMF, BET1L, ABAT, ZPR1, WRNIP1, VSTM2L, MYLK4, ETFRF1, CHMP4B, DNAI7, APOA5, ZNF225, TUBA1C, NR2F1, EIF2AK3, CRY2, CCDC30, ZMAT2,
TMF1, TMEM71, SLC6A6, SLC4A2, SH3BP5L, RBM23, PIP4P1, PHF20L1, OTUD3, MAP3K14, HSPA8, ETV5, EP300, CDK5, CALCOCO1, BTN2A2, ZNF324, STYX, SPSB2, SLC4A7, RMND1, NCAPH2, LMF2, KIFC1, INTS4,
IBA57, FN1, FIGN, ZBED11, CDC25C, CCNH, DCPH1, ZNF474, ZFAND4, ZBTB5, TMCO1, TLE4, TIMM13, SMIM20, RPS3, RBM15, POLM, MYH9, MRPS7, MEGF8, H2BC4, H2AC6, GGA3, ALG10B, TICRR,
TFE3, TAB1, SLC25A19, RBBP9, PPP2R2B, LAMTOR4, H2AZ2, GLO1, FOSB, FAF2, EHD4, BTRC, AGFG2, TPCN1, SYNCRIP, SKA1, RPL22, PIF1, NAPA, LRIG1, LRFN3, LMCD1, KLHL15, DRC10, FAM219A,
DNAI1, TOM1L2, SHC1, SESN2, RPL34, MED25, HNRNPH2, FUZ, DRC3, CLIP1, CKS1B, CEP85, CCDC9, CCDC81, ZNF787, ZNF286A, ZBTB40, WDR87, UMAD1, THAP5, SNRNP70, SIPA1L3, RPL22L1, PTPN6, PNRC1
